Organism: Rattus norvegicus
Source: Gene Ontology annotations
Aspect: biological process
Evidence codes: IDA direct assay

Genes annotated directly (2):
- Haao (3-hydroxyanthranilate 3,4-dioxygenase): involved in, IDA PMID:2940338; IDA PMID:3112306; IDA PMID:9870556
- Qprt: involved in, IDA PMID:8694849

Further genes annotated to more specific terms (4):
- Htt (huntingtin)
- Kynu (kynureninase)
- Kmo (kynurenine 3-monooxygenase)
- Ido1 (indoleamine 2,3-dioxygenase 1)

GO term: quinolinate metabolic process
The chemical reactions and pathways involving quinolinate, the anion of quinolinic acid, also known as 2,3-pyridinedicarboxylic acid.
Identifier: GO:0046874
Synonyms: quinolinate metabolism
Parent terms: is a dicarboxylic acid metabolic process; is a pyridine-containing compound metabolic process
Child terms with annotated genes: quinolinate biosynthetic process (5); quinolinate catabolic process (1)
